# arachidonic acid epoxygenase activity

Organism: Homo sapiens
Source: Harmonizome dataset GO Molecular Function Annotations 2015
Set type: molecular function

Catalysis of an NADPH- and oxygen-dependent reaction that converts arachidonic acid to a cis-epoxyeicosatrienoic acid. (Gene Ontology, GO_0008392)

Genes (16):
- CYP2A13 (cytochrome P450 family 2 subfamily A member 13)
- CYP2A6 (cytochrome P450 family 2 subfamily A member 6)
- CYP2A7 (cytochrome P450 family 2 subfamily A member 7)
- CYP2B6 (cytochrome P450 family 2 subfamily B member 6)
- CYP2C18 (cytochrome P450 family 2 subfamily C member 18)
- CYP2C19 (cytochrome P450 family 2 subfamily C member 19)
- CYP2C8 (cytochrome P450 family 2 subfamily C member 8)
- CYP2C9 (cytochrome P450 family 2 subfamily C member 9)
- CYP2D6 (cytochrome P450 family 2 subfamily D member 6 (gene/pseudogene))
- CYP2E1 (cytochrome P450 family 2 subfamily E member 1)
- CYP2F1 (cytochrome P450 family 2 subfamily F member 1)
- CYP2J2 (cytochrome P450 family 2 subfamily J member 2)
- CYP2S1 (cytochrome P450 family 2 subfamily S member 1)
- CYP4A11 (cytochrome P450 family 4 subfamily A member 11)
- CYP4F12 (cytochrome P450 family 4 subfamily F member 12)
- CYP4F2 (cytochrome P450 family 4 subfamily F member 2)

Link: http://amigo.geneontology.org/amigo/term/GO:0008392
